Organism: Homo sapiens
Source: DisGeNET, curated associations
Class: Disease or Syndrome

Associated genes (16):
- LEP (leptin): score 0.65; CTD; 2 papers
- SLC29A3 (solute carrier family 29 member 3): score 0.41; CTD; 1 papers
- EIF2S3 (eukaryotic translation initiation factor 2 subunit gamma): score 0.40; GENOMICS_ENGLAND; 1 papers
- FSHB (follicle stimulating hormone subunit beta): score 0.40; CTD; 3 papers
- POLD1 (DNA polymerase delta 1, catalytic subunit): score 0.40; CTD; 1 papers
- GNRHR (gonadotropin releasing hormone receptor): score 0.39; CTD; 1 papers
- NR0B1 (nuclear receptor subfamily 0 group B member 1): score 0.37; CTD; 1 papers
- LHB (luteinizing hormone subunit beta): score 0.35; CTD; 4 papers
- CYP19A1 (cytochrome P450 family 19 subfamily A member 1): score 0.34; CTD; 1 papers
- GNRH1 (gonadotropin releasing hormone 1): score 0.34; CTD; 1 papers
- TACR3 (tachykinin receptor 3): score 0.33; CTD; 1 papers
- PRL (prolactin): score 0.32; CTD; 1 papers
- TAC3 (tachykinin precursor 3): score 0.31; CTD; 1 papers
- CGB3 (chorionic gonadotropin subunit beta 3): score 0.30; CTD; 2 papers
- CYP17A1 (cytochrome P450 family 17 subfamily A member 1): score 0.30; CTD; 1 papers
- LEPR (leptin receptor): score 0.30; CTD; 1 papers

Disease: Hypogonadism
UMLS: C0020619
